Phenotype: Upper motor neuron dysfunction
Species: Homo sapiens
Database: Human Phenotype Ontology gene annotations
Description: A functional anomaly of the upper motor neuron. The upper motor neurons are neurons of the primary motor cortex which project to the brainstem and spinal chord via the corticonuclear, corticobulbar and corticospinal (pyramidal) tracts. They are involved in control of voluntary movements. Dysfunction leads to weakness, impairment of fine motor movements, spasticity, hyperreflexia and abnormal pyramidal signs.
Identifier: HP:0002493
Synonyms: Corticospinal tract dysfunction; Pyramidal tract dysfunction
Parent terms: is a Abnormal central motor function
Child terms with annotated genes: Spasticity (970); Abnormal pyramidal sign (463); Dysfunction of lateral corticospinal tracts (4); Weakness due to upper motor neuron dysfunction (584)
Further genes annotated only to more specific terms: 1256

Genes with this phenotype in their diseases (39):
- BCAS3 (BCAS3 microtubule associated cell migration factor): Hengel-Maroofian-Schols syndrome (OMIM:619641, 15/15)
- CHMP2B (charged multivesicular body protein 2B): Behavioral variant of frontotemporal dementia (ORPHA:275864, occasional)
- SQSTM1 (sequestosome 1): Behavioral variant of frontotemporal dementia (ORPHA:275864, occasional)
- FA2H (fatty acid 2-hydroxylase): Fatty acid hydroxylase-associated neurodegeneration (ORPHA:329308, frequent)
- HNRNPA2B1 (heterogeneous nuclear ribonucleoprotein A2/B1): Inclusion body myopathy with Paget disease of bone and frontotemporal dementia (ORPHA:52430, occasional)
- POLR3A (RNA polymerase III subunit A): Tremor-ataxia-central hypomyelination syndrome (ORPHA:447896, frequent)
- IARS2 (isoleucyl-tRNA synthetase 2, mitochondrial): Leigh syndrome (ORPHA:506, frequent)
- CHCHD10 (coiled-coil-helix-coiled-coil-helix domain containing 10): Lower motor neuron syndrome with late-adult onset (ORPHA:276435)
- HNRNPA1 (heterogeneous nuclear ribonucleoprotein A1): Inclusion body myopathy with Paget disease of bone and frontotemporal dementia (ORPHA:52430, occasional)
- L1CAM (L1 cell adhesion molecule): X-linked complicated spastic paraplegia type 1 (ORPHA:306617, frequent)
- PSEN1 (presenilin 1): Behavioral variant of frontotemporal dementia (ORPHA:275864, occasional)
- KIF5A (kinesin family member 5A): Autosomal dominant spastic paraplegia type 10 (ORPHA:100991, frequent)
- RBM28 (RNA binding motif protein 28): ANE syndrome (OMIM:612079, 5/5)
- MORC2 (MORC family CW-type zinc finger 2): Autosomal dominant Charcot-Marie-Tooth disease type 2Z (ORPHA:466768, frequent)
- ATXN3 (ataxin 3): Machado-Joseph disease type 3 (ORPHA:276244, frequent); Machado-Joseph disease type 2 (ORPHA:276241, frequent); Machado-Joseph disease type 1 (ORPHA:276238, very frequent)
- SYNE1 (spectrin repeat containing nuclear envelope protein 1): Autosomal recessive ataxia, Beauce type (ORPHA:88644, very frequent)
- SPTBN2 (spectrin beta, non-erythrocytic 2): spinocerebellar ataxia type 5 (OMIM:600224)
- MAPT (microtubule associated protein tau): Behavioral variant of frontotemporal dementia (ORPHA:275864, occasional)
- HEXB (hexosaminidase subunit beta): Sandhoff disease (OMIM:268800)
- ALDH18A1 (aldehyde dehydrogenase 18 family member A1): Autosomal dominant spastic paraplegia type 9B (ORPHA:447757, frequent)
- VPS13D (vacuolar protein sorting 13 homolog D): Autosomal recessive cerebellar ataxia-movement disorder syndrome (ORPHA:95434, very frequent)
- SACS (sacsin molecular chaperone): Charlevoix-Saguenay spastic ataxia (OMIM:270550)
- VPS41 (VPS41 subunit of HOPS complex): Autosomal recessive cerebellar ataxia-movement disorder syndrome (ORPHA:95434, very frequent)
- SELENOI (selenoprotein I): Autosomal recessive complex spastic paraplegia due to Kennedy pathway dysfunction (ORPHA:506353, occasional)
- GRN (granulin precursor): Behavioral variant of frontotemporal dementia (ORPHA:275864, occasional)
- LMNB1 (lamin B1): Adult-onset autosomal dominant leukodystrophy (ORPHA:99027, frequent)
- VCP (valosin containing protein): Behavioral variant of frontotemporal dementia (ORPHA:275864, occasional); Inclusion body myopathy with Paget disease of bone and frontotemporal dementia (ORPHA:52430, occasional)
- TMEM106B (transmembrane protein 106B): Behavioral variant of frontotemporal dementia (ORPHA:275864, occasional)
- DARS2 (aspartyl-tRNA synthetase 2, mitochondrial): Leukoencephalopathy with brain stem and spinal cord involvement-high lactate syndrome (ORPHA:137898, frequent)
- TREM2 (triggering receptor expressed on myeloid cells 2): Behavioral variant of frontotemporal dementia (ORPHA:275864, occasional)
- ASPA (aspartoacylase): Mild Canavan disease (ORPHA:314918, occasional)
- FIG4 (FIG4 phosphoinositide 5-phosphatase): amyotrophic lateral sclerosis type 11 (OMIM:612577)
- CTSK (cathepsin K): Pycnodysostosis (ORPHA:763, very rare)
- MTTP (microsomal triglyceride transfer protein): Abetalipoproteinemia (ORPHA:14, occasional)
- ATP13A2 (ATPase cation transporting 13A2): Kufor-Rakeb syndrome (ORPHA:306674, occasional)
- SPG7 (SPG7 matrix AAA peptidase subunit, paraplegin): Primary lateral sclerosis (ORPHA:35689, very frequent)
- PANK2 (pantothenate kinase 2): Atypical pantothenate kinase-associated neurodegeneration (ORPHA:216873, frequent)
- GALC (galactosylceramidase): Late-infantile/juvenile Krabbe disease (ORPHA:206443, frequent); Adult Krabbe disease (ORPHA:206448, very frequent)
- MTHFR (methylenetetrahydrofolate reductase): Homocystinuria due to methylene tetrahydrofolate reductase deficiency (ORPHA:395, very frequent)
